# Prostate_Bienkowska09_79genes

Organism: Homo sapiens
Source: GeneSigDB
Tissue: Prostate
Study organism: Human
Platform: affy_U133Plus2
Source paper: PMID 19699293, TableS71

Table S7. The 79 probes selected as predictive of the tumor ves normal tissue in Prostate Cancer set.

Genes (71):
SIM2, ACSM1, PDLIM5, FOLH1, SERPINE2, RPS28, TXNL4A, CYP1B1, SERPINF1, GGCT, DPYSL2, SLC25A6, TRGC1, C7, ZNF146, RPL12, COL6A1, MAF, SEC23A, HSPD1, RGS10, ANGPT1, WSB2, MYOF, NME1,
VSTM4, SLIT2, UAP1, ZDHHC3, HPN, DPYSL3, HSBP1, PSIP1, TSPAN1, RPL13, RPS8, ATP5MJ, SAT1, AKR1B1, S100A4, CRYAB, NME2, RPS4Y1, CDC42BPA, KANK1, PTGDS, CAV1, RPL18A, ATP6V1G1, IMPDH2,
RBP1, CFD, TGFB3, RPL36A, RPL29, ANXA2P3, TMED3, RPS18, RPS10, NELL2, RPL14, FLRT2, RPLP0, AGR2, RPL13A, MARCKSL1, TMSB15A, AMACR, SLC39A6, PAGE4, EPCAM
